positive regulation of chromosome separation
Homo sapiens, Harmonizome dataset GO Biological Process Annotations 2023

Link: http://amigo.geneontology.org/amigo/term/GO_1905820
Set type: biological process
Association: gene-biological process associations from curated gene annotations
Measurement: association by literature curation

Genes (14):
NCAPD2, PLSCR1, SMC2, NCAPG2, NCAPH2, BIRC5, SMC4, NCAPH, NCAPG, INCENP, NCAPD3, AURKB, NUMA1, CDCA8
